# Chromosome 12 ring

Organism: Homo sapiens
Source: Enrichr library Rare Diseases AutoRIF Gene Lists
Set type: genes associated with a disease
Resource: https://amp.pharm.mssm.edu/geneshot/

Genes (51):
- HAGH (hydroxyacylglutathione hydrolase)
- DYRK2 (dual specificity tyrosine phosphorylation regulated kinase 2)
- TP53 (tumor protein p53)
- TSPAN31 (tetraspanin 31)
- SRC (SRC proto-oncogene, non-receptor tyrosine kinase)
- CCND2 (cyclin D2)
- BMI1 (BMI1 proto-oncogene, polycomb ring finger)
- FRS2 (fibroblast growth factor receptor substrate 2)
- CDK4 (cyclin dependent kinase 4)
- NTRK3 (neurotrophic receptor tyrosine kinase 3)
- PTER (phosphotriesterase related)
- HMGA1 (high mobility group AT-hook 1)
- CPM (carboxypeptidase M)
- SACS (sacsin molecular chaperone)
- BCR (BCR activator of RhoGEF and GTPase)
- RACGAP1 (Rac GTPase activating protein 1)
- HMGA2 (high mobility group AT-hook 2)
- RNF34 (ring finger protein 34)
- HOXA1 (homeobox A1)
- MCRS1 (microspherule protein 1)
- SMARCD1 (SWI/SNF related BAF chromatin remodeling complex subunit D1)
- PCGF2 (polycomb group ring finger 2)
- CENPB (centromere protein B)
- FUS (FUS DNA/RNA binding protein)
- ANG (angiogenin)
- GATA4 (GATA binding protein 4)
- PTK7 (protein tyrosine kinase 7 (inactive))
- CENPC (centromere protein C)
- SMARCC1 (SWI/SNF related BAF chromatin remodeling complex subunit C1)
- BAX (BCL2 associated X, apoptosis regulator)
- SMARCD2 (SWI/SNF related BAF chromatin remodeling complex subunit D2)
- SALL4 (spalt like transcription factor 4)
- INS (insulin)
- CD24 (CD24 molecule)
- PPARA (peroxisome proliferator activated receptor alpha)
- WNT1 (Wnt family member 1)
- MDM2 (MDM2 proto-oncogene)
- TAB2 (TGF-beta activated kinase 1 (MAP3K7) binding protein 2)
- PTGES3 (prostaglandin E synthase 3)
- RARS1 (arginyl-tRNA synthetase 1)
- EIF4B (eukaryotic translation initiation factor 4B)
- SMARCD3 (SWI/SNF related BAF chromatin remodeling complex subunit D3)
- ETV6 (ETS variant transcription factor 6)
- CDKN1B (cyclin dependent kinase inhibitor 1B)
- DDIT3 (DNA damage inducible transcript 3)
- SMARCC2 (SWI/SNF related BAF chromatin remodeling complex subunit C2)
- PRC1 (protein regulator of cytokinesis 1)
- VWF (von Willebrand factor)
- TUBB3 (tubulin beta 3 class III)
- CHN1 (chimerin 1)
- GPI (glucose-6-phosphate isomerase)
